familial hyperinsulinemic hypoglycemia 7
Saccharomyces cerevisiae S288C, Alliance of Genome Resources disease annotations

A hyperinsulinemic hypoglycemia characterized by autosomal dominant inheritance of postexercise hypoglycemia with marked hyperinsulinism that has material basis in mutation in the SLC16A1 gene on chromosome 1p13.2.

Identifier: DOID:0070214
Synonyms: EIHI; exercise-induced hyperinsulinemic hypoglycemia; exercise-induced hyperinsulinism; HHF7; hyperinsulinism due to monocarboxylate transporter 1 deficiency; hyperinsulinism due to SLC16A1 deficiency
Parent terms: is a autosomal dominant disease; is a hyperinsulinemic hypoglycemia
Evidence codes: IEA electronic annotation; ISS sequence or structural similarity

Associated genes (2):
- ERS1 (cystinosin-like protein ERS1): implicated, ISS based on SLC16A1 (Hsa) PMID:25860149
- ESBP6 (Esbp6p): implicated via orthology, IEA based on SLC16A1 (Hsa)
